# epidermal growth factor receptor ligand maturation (GO:0038004)

Organism: Drosophila melanogaster
Source: FlyEnrichr library GO Biological Process GeneRIF Predicted zscore
Set type: genes predicted for the term from their co-expression with genes already linked to it

Genes (57):
18w, Antp, bou, bowl, Btk, ci, CtBP, Delta, Dlish, Doc3, drl, E(spl)m7-HLH, ec, ed, emc, en, Eogt, exd, Fas3, fj, FRG1, ft, fz, fz2, grh,
grn, hbs, hh, hid, Inx2, Inx3, jing, Lac, lwr, mid, mirr, N, nkd, nmo, noc, Notum, Nrg, ogre, Psi, robo2, rst, salm, shg, sinu, snRNP-U1-70K,
T48, tara, TBPH, Tollo, trn, wg, Wnt5
